Organism: Homo sapiens
Source: Enrichr library Virus-Host PPI P-HIPSTer 2020
Set type: human proteins that interact, or are predicted to interact, with a virus or viral protein
Resource: http://phipster.org/

Genes (566):
A6NKZ8, A8MQB9, A8MYG8, ABHD17B, ABLIM2, ABTB1, ABTB2, ABTB3, ACAP1, ACAP2, ACAP3, ACBD6, ACTN1, AGAP1, AGAP11, AGAP2, AGAP3, AGAP4, AGAP5, AGAP6, AGAP7P, AKAP13, AKT1, AKT3, ANK1,
ANK2, ANK3, ANKAR, ANKDD1A, ANKDD1B, ANKEF1, ANKFN1, ANKFY1, ANKHD1, ANKIB1, ANKK1, ANKLE1, ANKLE2, ANKMY1, ANKMY2, ANKRA2, ANKRD1, ANKRD10, ANKRD11, ANKRD12, ANKRD13A, ANKRD13B, ANKRD13C, ANKRD16, ANKRD17,
ANKRD18A, ANKRD18B, ANKRD19P, ANKRD2, ANKRD20A1, ANKRD20A2P, ANKRD20A3P, ANKRD20A4P, ANKRD20A5P, ANKRD20A8P, ANKRD22, ANKRD23, ANKRD24, ANKRD26, ANKRD26P1, ANKRD27, ANKRD28, ANKRD29, ANKRD30A, ANKRD30B, ANKRD30BL, ANKRD31, ANKRD33, ANKRD33B, ANKRD34A,
ANKRD34B, ANKRD34C, ANKRD35, ANKRD36, ANKRD36B, ANKRD36C, ANKRD37, ANKRD39, ANKRD40, ANKRD42, ANKRD44, ANKRD45, ANKRD46, ANKRD49, ANKRD50, ANKRD52, ANKRD53, ANKRD54, ANKRD55, ANKRD6, ANKRD60, ANKRD61, ANKRD62, ANKRD63, ANKRD65,
ANKRD66, ANKRD7, ANKRD9, ANKS1A, ANKS1B, ANKS3, ANKS4B, ANKS6, ANKZF1, APP, ARAP1, ARHGEF28, ARL1, ASAP1, ASAP2, ASAP3, ASB1, ASB10, ASB11, ASB12, ASB13, ASB14, ASB15, ASB16, ASB18,
ASB2, ASB3, ASB4, ASB5, ASB6, ASB7, ASB8, ASB9, ASPG, ASZ1, AURKA, AURKC, BAG3, BANK1, BARD1, BCL3, BCOR, BCORL1, BRCA1, BRSK1, CAMTA1, CAMTA2, CASKIN1, CASKIN2, CASP1,
CASP10, CASP14, CASP2, CASP3, CASP4, CASP5, CASP7, CASP8, CASP9, CCDC144A, CCDC144BP, CCDC144CP, CCDC87, CDC42BPG, CDK1, CDK10, CDK11A, CDK11B, CDK13, CDK15, CDK17, CDK2, CDK20, CDK4, CDK5,
CDK6, CDK9, CDKL1, CDKL3, CDKL5, CDKN2A, CDKN2B, CDKN2C, CDKN2D, CHFR, CHUK, CILK1, CIT, CLIP3, CLIP4, CLK1, CLK2, CLK4, CLPB, CREBBP, CSK, CSNK1A1, CSNK1D, CSNK1E, CSNK2A1,
CSNK2A2, CSNK2A3, CTNNB1, CTTNBP2, CUL3, DAPK1, DAPK3, DCLK3, DDR2, DGKI, DGKZ, DYRK1A, DYRK2, DYRK3, DYRK4, DZANK1, EGFR, EHF, EHMT1, EHMT2, ELK3, ELK4, EP300, EPHA5, ERBB2,
ERBB3, ERBB4, ERF, ERG, ESPN, ESPNL, ETS1, ETS2, FANK1, FEM1A, FEM1B, FEM1C, FEV, FHL2, FN1, FYN, GABPA, GABPB1, GABPB2, GATA6, GIT1, GIT2, GLS, GLS2, GPANK1,
GRB2, GRK1, GRK2, GRK4, GRK5, GRK6, GSK3A, GSK3B, H2BC21, HACE1, HECTD1, HGS, HIPK1, HIPK2, HIPK4, HSP90AA1, HSP90AB1, HSPA4, HSPA5, HSPA8, IBTK, IGF1R, IKBKB, IKBKE, ILK,
INVS, IRAK1, IRF2BPL, ISG15, ISL1, KALRN, KANK1, KANK2, KANK3, KANK4, KIDINS220, KMT2A, KRIT1, LATS1, LHX8, LIMD1, LIMS2, LMCD1, LMTK3, LRRK1, LRRK2, LTN1, MAP2K5, MAP3K1, MAP3K13,
MAP3K6, MAP3K7, MAP3K8, MAP4K1, MAP4K3, MAP4K5, MAPK1, MAPK10, MAPK11, MAPK13, MAPK14, MAPK15, MAPK3, MAPK4, MAPK6, MAPK7, MAPK8, MARK3, MARK4, MAST1, MAST3, MAST4, MASTL, MELK, MIB1,
MIB2, MID1, MID2, MINK1, MLLT10, MPHOSPH8, MSN, MTPN, MYO16, MYO3B, NCOR1, NEK10, NEK4, NEK6, NEK8, NEK9, NFAT5, NFATC3, NFKB1, NFKB2, NFKBIA, NFKBIB, NFKBID, NFKBIE, NFKBIL1,
NFKBIZ, NLK, NOTCH1, NOTCH2, NOTCH3, NOTCH4, NPM1, NRARP, NRK, NUAK1, NUDT12, OBI1, OSBPL1A, OSTF1, OTC, OXSR1, PAK1, PAK2, PAK3, PCGF6, PDLIM1, PDPK1, PDPK2P, PEX10, PHKG1,
PHKG2, PIK3AP1, PKN2, PLA2G6, PLEC, PLK1, PLK2, PLK3, PNCK, POLR1G, POTEA, POTEB, POTEB2, POTEC, POTED, POTEE, POTEF, POTEG, POTEH, POTEI, POTEJ, POTEM, PPP1CA, PPP1CC, PPP1R12A,
PPP1R12B, PPP1R12C, PPP1R13B, PPP1R13L, PPP1R16A, PPP1R16B, PPP1R27, PRICKLE1, PRICKLE2, PRKAA1, PRKACA, PRKACB, PRKACG, PRKCA, PRKCB, PRKCD, PRKCE, PRKCH, PRKCI, PRKG1, PRKG2, PRKX, PRKY, PRPF19, PSKH1,
PSKH2, PSMC1, PSMD10, PXN, Q5SRD3, Q5T2P9, RAB23, RAD23B, RAG1, RAI14, RASGRP4, RBBP6, RBPJ, RBX1, REL, RELA, RELB, RFXANK, RIPK4, RNASEL, RNF10, RNF113B, RNF135, RNF138, RNF19A,
RNF40, RNF5, ROS1, RPL24, RPS6KA1, RPS6KA4, RPS6KB1, RPS6KC1, RSKR, SBK2, SCYL2, SFN, SHANK1, SHANK3, SIK1, SIK3, SLF1, SNCAIP, SNRK, SOWAHA, SOWAHB, SOWAHC, SOWAHD, SPIC, SRC,
SRPK2, STAT1, STAT3, STK17A, STK17B, STK24, STK25, STK32A, STK32B, STK32C, STK36, STK4, STMN4, STRADA, SUMO2, TADA2A, TANC1, TANC2, TBCK, TEX14, TLK2, TNIK, TNKS, TNKS2, TNNI3K,
TONSL, TP53, TP53BP2, TP73, TRAF3, TRANK1, TRIB3, TRIM10, TRIM21, TRIM28, TRIM5, TRIM55, TRIM62, TRIM73, TRPA1, TRPC1, TRPC4, TRPC5, TRPC6, TRPC7, TRPV1, TRPV2, TRPV3, TRPV4, TRPV5,
TRPV6, TSSK1B, TSSK3, TSSK4, TUBA1A, TUBA1B, TUBA1C, TUBA3C, TUBA3E, TUBA4A, TUBA4B, TUBA8, TUBB, TUBB1, TUBB2A, TUBB2B, TUBB3, TUBB4A, TUBB4B, TUBB6, TUBB8, TUBE1, TUBG1, TUBG2, UACA,
UBC, UBD, USH1G, VAMP7, VCAM1, WTIP, YTHDC2, YWHAB, YWHAE, YWHAG, YWHAH, YWHAQ, YWHAZ, ZDHHC13, ZDHHC17, ZNHIT1

Set: Orf virus ORF123 ankyrin repeat protein
